GO term: extracellularly glycine-gated chloride channel activity
Species: Mus musculus
Database: Gene Ontology annotations
Description: Enables the transmembrane transfer of a chloride ion by a channel that opens when glycine is bound by the channel complex or one of its constituent parts on the extracellular side of the plasma membrane.
Identifier: GO:0016934
Synonyms: extracellular-glycine-gated chloride channel activity
Parent terms: is a inhibitory extracellular ligand-gated monoatomic ion channel activity; is a chloride channel activity; is a extracellularly glycine-gated ion channel activity; is a ligand-gated monoatomic anion channel activity
Aspect: molecular function
Evidence codes: IBA biological aspect of ancestor; IDA direct assay; IEA electronic annotation; IMP mutant phenotype; ISO sequence orthology; ISS sequence or structural similarity; TAS traceable author statement

Genes annotated directly (6):
- Chrm5 (cholinergic receptor, muscarinic 5): enables, TAS PMID:11756520
- Glrb (glycine receptor, beta subunit): contributes to, IEA; ISO; ISS PMID:8717357 | enables, IMP (occurs in neuron; occurs in spinal cord ventral horn) PMID:12809985; IMP (occurs in neuron; occurs in hypoglossal nucleus) PMID:16672662; IEA
- Glra1 (glycine receptor, alpha 1 subunit): contributes to, ISO | enables, IMP (occurs in neuron; occurs in hypoglossal nucleus) PMID:16672662; IMP PMID:24801766; IDA PMID:8062927; IEA; 2 more
- Glra2 (glycine receptor, alpha 2 subunit): contributes to, IBA | enables, IEA; ISO
- Glra4 (glycine receptor, alpha 4 subunit): enables, IDA PMID:10762330
- Glra3 (glycine receptor, alpha 3 subunit): contributes to, IBA | enables, IEA; ISO
